Organism: Homo sapiens
Source: Harmonizome dataset GeneRIF Biological Term Annotations
Set type: biological term
Association: gene-biological term associations from literature-supported statements describing functions of genes
Measurement: association by literature curation

Genes (21):
- ABCB11 (ATP binding cassette subfamily B member 11)
- ABCB4 (ATP binding cassette subfamily B member 4)
- ABCC2 (ATP binding cassette subfamily C member 2)
- ABCC3 (ATP binding cassette subfamily C member 3)
- ABCC4 (ATP binding cassette subfamily C member 4 (PEL blood group))
- CCL2 (C-C motif chemokine ligand 2)
- CYP7A1 (cytochrome P450 family 7 subfamily A member 1)
- FOXP3 (forkhead box P3)
- GPX1 (glutathione peroxidase 1)
- IFNL3 (interferon lambda 3)
- MCL1 (MCL1 apoptosis regulator, BCL2 family member)
- NR1H4 (nuclear receptor subfamily 1 group H member 4)
- NR1I2 (nuclear receptor subfamily 1 group I member 2)
- RAC1 (Rac family small GTPase 1)
- RDX (radixin)
- SLC25A13 (solute carrier family 25 member 13)
- SOD2 (superoxide dismutase 2)
- TFAM (transcription factor A, mitochondrial)
- TJP2 (tight junction protein 2)
- TPMT (thiopurine S-methyltransferase)
- VDR (vitamin D receptor)

Gene list: cholestatic
